# 6,7-dihydropteridine reductase activity

Organism: Gallus gallus
Source: Gene Ontology annotations
Aspect: molecular function
Evidence codes: IBA biological aspect of ancestor; IEA electronic annotation

Catalysis of the reaction: NAD(P)+ + 5,6,7,8-tetrahydropteridine = NAD(P)H + H+ + 6,7-dihydropteridine.

Genes annotated directly (1):
- QDPR (quinoid dihydropteridine reductase): enables, IEA; IBA

Identifier: GO:0004155
Synonyms: dihydropteridine reductase activity
Parent terms: is a oxidoreductase activity, acting on the CH-NH group of donors, NAD or NADP as acceptor
